Disease: osteogenesis imperfecta type 1
Species: Xenopus tropicalis
Database: Alliance of Genome Resources disease annotations
Description: An osteogenesis imperfecta that is characterized by bone fragility and blue sclerae and has material basis in dominantly inherited mutations in the COL1A1 gene on chromosome 17q21.33 or the COL1A2 gene on chromosome 7q21.3.
Identifier: DOID:0110334
Synonyms: OI1; OI type I; osteogenesis imperfecta, COL1A2-related; osteogenesis imperfecta tarda; osteogenesis imperfecta, type 1A; osteogenesis imperfecta type 1, mild
Parent terms: is a autosomal dominant disease; is a osteogenesis imperfecta; is a dentinogenesis imperfecta
Evidence codes: IEA electronic annotation

Associated genes (1):
- col1a1 (collagen, type I, alpha 1): implicated via orthology, IEA based on COL1A1 (Hsa), Col1a1 (Mmu)
